# Decreased Susceptibility To Induced Colitis MP:0008539

Organism: Mus musculus
Source: Enrichr library MGI Mammalian Phenotype Level 4 2024
Set type: genes associated with a phenotype
Resource: http://www.informatics.jax.org/

Genes (28):
Btbd8 CCL13 Ccr2 Ccr5 Ebi3 F2r Ffar2 Gpr35 Icam1 Ier3 Il17rb Il23a Il6st Mir511 Mmp9 Muc4 Ncapd2 Nlrp3 Nos2 Rag1 Rasgrp4 Retnlb Slc15a4 Stx2 Ticam1
Tnfrsf14 Trim31 Vsig4
